Organism: Mus musculus
Source: MSigDB 2026.2.Mm, Mammalian Phenotype Ontology

Members (6):
- Mbp (myelin basic protein)
- Abhd12 (abhydrolase domain containing 12)
- Dmd (dystrophin, muscular dystrophy)
- Csf1 (colony stimulating factor 1 (macrophage))
- Large1 (LARGE xylosyl- and glucuronyltransferase 1)
- Igf1 (insulin-like growth factor 1)

Gene list: MP_ABNORMAL_AUDITORY_BRAINSTEM_RESPONSE_WAVE_INTERPEAK_LATENCY
anomaly in the time between the highest value (peak) of an individual wave and the peak of a subsequent wave
Exact source: MP:0014738
